Organism: Rattus norvegicus
Source: Gene Ontology annotations
Aspect: biological process
Evidence codes: ISO sequence orthology

Genes annotated directly (1):
- Ctnnb1 (catenin beta 1): involved in, ISO

Further genes annotated to more specific terms (5):
Nrp2, Six1, Sema3a, Six4, Nrp1

GO term: cranial ganglion development
The process whose specific outcome is the progression of a cranial ganglion over time, from its formation to the mature structure.
Identifier: GO:0061550
Parent terms: is a ganglion development; part of cranial nerve development
Child terms with annotated genes: trigeminal ganglion development (5); facioacoustic ganglion development (3)
